CASP9
Homo sapiens, Harmonizome dataset Pathway Commons Protein-Protein Interactions

caspase 9, apoptosis-related cysteine peptidase. This gene encodes a member of the cysteine-aspartic acid protease (caspase) family. Sequential activation of caspases plays a central role in the execution-phase of cell apoptosis. Caspases exist as inactive proenzymes which undergo proteolytic processing at conserved aspartic residues to produce two subunits, large and small, that dimerize to form the active enzyme. This protein can undergo autoproteolytic processing and activation by the apoptosome, a protein complex of cytochrome c and the apoptotic peptidase activating factor 1; this step is thought to be one of the earliest in the caspase activation cascade. This protein is thought to play a central role in apoptosis and to be a tumor suppressor. Alternative splicing results in multiple transcript variants. [provided by RefSeq, May 2013] (NCBI Entrez Gene Database, 842)

Link: http://www.ncbi.nlm.nih.gov/gene/842
Set type: interacting protein
Association: protein-protein associations from low-throughput or high-throughput protein-protein interaction data
Measurement: association by data aggregation

Genes (58):
- BIRC6 (baculoviral IAP repeat containing 6)
- CASP7 (caspase 7)
- HSPD1 (heat shock protein family D (Hsp60) member 1)
- AKT3 (AKT serine/threonine kinase 3)
- BIRC7 (baculoviral IAP repeat containing 7)
- VIM (vimentin)
- HSD17B4 (hydroxysteroid 17-beta dehydrogenase 4)
- UBC (ubiquitin C)
- CDK1 (cyclin dependent kinase 1)
- CASP6 (caspase 6)
- BAX (BCL2 associated X, apoptosis regulator)
- DIABLO (diablo IAP-binding mitochondrial protein)
- MZB1 (marginal zone B and B1 cell specific protein)
- NLRP1 (NLR family pyrin domain containing 1)
- BIRC2 (baculoviral IAP repeat containing 2)
- MAP2K2 (mitogen-activated protein kinase kinase 2)
- VCP (valosin containing protein)
- AKT1 (AKT serine/threonine kinase 1)
- RNF2 (ring finger protein 2)
- NAIP (NLR family apoptosis inhibitory protein)
- MSTO1 (misato mitochondrial distribution and morphology regulator 1)
- AKT2 (AKT serine/threonine kinase 2)
- CASP8 (caspase 8)
- BCL2L1 (BCL2 like 1)
- BIRC3 (baculoviral IAP repeat containing 3)
- PTCH1 (patched 1)
- RB1 (RB transcriptional corepressor 1)
- SQSTM1 (sequestosome 1)
- DSP (desmoplakin)
- JUN (Jun proto-oncogene, AP-1 transcription factor subunit)
- CYCS (cytochrome c, somatic)
- NOD1 (nucleotide binding oligomerization domain containing 1)
- SRF (serum response factor)
- BCL2L10 (BCL2 like 10)
- MAP2K1 (mitogen-activated protein kinase kinase 1)
- BIRC5 (baculoviral IAP repeat containing 5)
- XIAP (X-linked inhibitor of apoptosis)
- GMEB1 (glucocorticoid modulatory element binding protein 1)
- APAF1 (apoptotic peptidase activating factor 1)
- BCL10 (BCL10 immune signaling adaptor)
- ABL1 (ABL proto-oncogene 1, non-receptor tyrosine kinase)
- BRCA1 (BRCA1 DNA repair associated)
- CAPN2 (calpain 2)
- LYN (LYN proto-oncogene, Src family tyrosine kinase)
- GZMB (granzyme B)
- MAPK1 (mitogen-activated protein kinase 1)
- CASP10 (caspase 10)
- CYC1 (cytochrome c1)
- MAPK3 (mitogen-activated protein kinase 3)
- CARD8 (caspase recruitment domain family member 8)
- PRKCZ (protein kinase C zeta)
- PRKACA (protein kinase cAMP-activated catalytic subunit alpha)
- ILK (integrin linked kinase)
- BIRC8 (baculoviral IAP repeat containing 8)
- DCC (DCC netrin 1 receptor)
- CRYAB (crystallin alpha B)
- HIP1 (huntingtin interacting protein 1)
- CASP3 (caspase 3)
